# MEF2B (myocyte enhancer factor 2B)

Organism: Homo sapiens
Source: TFLink, small-scale evidence

Targets (1):
- BCL6 (BCL6 transcription repressor): chromatin immunoprecipitation assay, inferred by curator [GTRD, TRRUST]; PMID 29087512, 27924024, 23974956
